GOBP_RIBOSE_PHOSPHATE_METABOLIC_PROCESS
Homo sapiens, MSigDB 2026.2.Hs, GO biological process

ribose phosphate metabolic process

Exact source: GO:0019693

Members (363):
FLCN TGFB1 GPI SULT2A1 PNP ATPSCKMT NT5C1A HSPA1B RFK TREM2 PGAM2 NDUFC1 ZBTB7A SIRT6 FIGNL1 UCK1 PAPSS2 TPST1 MIMS2 CMPK1 PGAM4 PRKACA PFKM DLG1 ATP5PB
PDE8A FBP1 PSEN1 NDUFV2 RPTOR CDA AK2 PFKP NT5M ATP5PO INS ABHD14B PRKN NDUFA8 NDUFA13 ATP5MC2 NDUFB7 MYH4 PTH IL4 PGAM1 UCK2 MT-ND4 AMPD3 UPP1
UPP2 SULT1A2 NPPC ENTPD5 ATP5ME PKM AK9 PGK2 TIGAR NDUFA5 NMNAT1 NT5C3A ATP5F1D STAT3 ABCC6 PINK1 PDE7B PRPSAP1 PFAS AK3 CBFA2T3 IMPDH2 LDHC MT-ND6 NT5C
RUNDC3A PPP2CA MFN1 NUDT14 ENO1 NCOR1 ADCY10 NDUFS5 HK1 ADSL SDHB PPARA GIMAP7 MYH6 TJP2 ADCY6 UCKL1 GMPS NT5E EP300 BEND3 PDE1A HSPA8 NDUFB1 LRRK2
NME7 NDUFB3 ATP1A2 EIF6 DLG2 IFNG PGM1 P2RX7 NDUFB10 CASK SLC4A4 ADSS1 MT-ND1 SPHK2 NADK ENTPD7 NDUFA7 MYH7 HK2 SULT1B1 NDUFB2 SRC PDE8B PFKFB3 NDUFS2
CTNS ADCY7 AMPD1 TPST2 ATP6V1B2 PRKAG2 BPGM SULT2B1 PDE10A GUCA2B SULT1A3 PRKAA1 FOXK1 MAGI3 AK5 ADCY2 GUCY2F NME5 ADCY3 JMJD8 ALDOB PRKAA2 PRPS2 G6PD BPNT1
NDUFB11 LDHA PPAT MIR675 NDUFB9 HDAC4 MT-ND2 GTPBP1 HKDC1 PDE7A GNAI3 MLXIPL APP ATP5MJ HNF1A DNAJC30 PRXL2C PDE4A NDUFA11 FOXK2 TSPO ATIC MAP2K1 ADCY9 PID1
SDHD ENTPD4 CARTPT MT-ND4L CLPX ATP5PD GUCY1B1 PFKFB2 MT-ND5 TAFAZZIN IGF1 HPRT1 GMPR2 AK4 PTHLH PDE9A ATP6V1B1 GDA GUK1 TPI1 CARD11 NDUFC2 TMSB4X ATP5MK ADCY4
ATP5IF1 SDHA NDUFS8 NPR2 TRIM63 NDUFB4 OGT IMPDH1 ENO3 NDUFS3 RAN NPPB ALDOC VCP DNM1L NUDT5 ATP5MC1 ATP5F1E NDUFA3 ADCY1 ATP1B1 NME9 NME2 ATP5F1EP2 PDE4D
MYH3 MT-ND3 NDUFAB1 MLST8 ENTPD1 PRPSAP2 GAPDH GUCY1A1 AMPD2 MT-ATP8 COX11 ADA NPR1 NME4 MYH8 NDUFS6 NUDT2 ENO4 PKLR ARL2 OPA1 NDUFV3 NTSR1 ADNP SLC25A13
PARG STING1 NDUFB8 APRT PFKL NT5C1B INSR ENO2 SULT1E1 ACTN3 ADK PRKAG1 GART MT-ATP6 CAD NUDT18 NDUFS7 DPYD NDUFS4 EDNRB ATP6V0C GCKR NDUFA9 MPP1 SULT1C4
UMPS ATP5MG NDUFA1 NDUFA12 RHOQ ZBTB20 ARNT NME1 SDHC ATP6V1A NT5C2 PDE4C NDUFB5 ALDOA CTPS1 SLC2A6 MTOR BAD GUCY2C PARP1 DHODH NDUFA2 ATP5MF NUPR1 NDUFA6
ATP5MC3 HK3 PAPSS1 GUCY2D PRPS1 ENTPD6 SULT1A4 PDE5A ATP5F1C ATP5PF NME6 ADCY8 NME3 VPS9D1 NPPA CTPS2 ATP5F1A ANTKMT ENPP1 ADCYAP1R1 HINT1 PDE4B PFKFB4 GNAT1 PRKAG3
NT5DC4 EPHA2 ATP5F1B ADCY5 UCHL1 PAICS EFL1 AK1 PDE2A ATP5MGL DPYS HSPA1A GUCY1A2 PGK1 ENPP3 HIF1A NDUFB6 PRPS1L1 STOML2 PFKFB1 FIS1 NDUFV1 OLA1 DCK XDH
ADPGK GAPDHS RAB23 UCP2 ADSS2 GIT1 GCK NDUFS1 UPRT NDUFA10 UPB1 SULT1C3 SULT1A1
